# epithelial cell morphogenesis

Organism: Mus musculus
Source: Gene Ontology annotations
Aspect: biological process
Evidence codes: IBA biological aspect of ancestor; IDA direct assay; IEA electronic annotation; IGI genetic interaction; IMP mutant phenotype; ISO sequence orthology; ISS sequence or structural similarity; TAS traceable author statement

The change in form that occurs when an epithelial cell progresses from its initial formation to its mature state.

Genes annotated directly (28):
- Pof1b (premature ovarian failure 1B): involved in, IBA; IEA; ISO
- Fat1 (FAT atypical cadherin 1): involved in, IMP (part of lens development in camera-type eye; part of camera-type eye development; results in morphogenesis of epithelial cell) PMID:26114487; IMP (part of camera-type eye morphogenesis; results in morphogenesis of columnar/cuboidal epithelial cell) PMID:26114487
- Flnb (filamin, beta): acts upstream of or within, IMP (results in morphogenesis of keratinocyte) PMID:24012369
- Pkhd1 (polycystic kidney and hepatic disease 1): involved in, ISS
- Bcl11b (B cell leukemia/lymphoma 11B): acts upstream of or within, IMP (occurs in lower jaw incisor epithelium; results in morphogenesis of ameloblast) PMID:19251658; IMP (occurs in lower jaw molar epithelium; results in morphogenesis of ameloblast) PMID:19251658; IMP (occurs in upper jaw incisor epithelium; results in morphogenesis of ameloblast) PMID:19251658; IMP (occurs in upper jaw molar epithelium; results in morphogenesis of ameloblast) PMID:19251658
- Ihh (Indian hedgehog): acts upstream of or within, IMP PMID:18582859
- Rab25 (RAB25, member RAS oncogene family): involved in, IMP PMID:22696678
- Cdh1 (cadherin 1): acts upstream of or within, IMP PMID:22766025
- Mir205 (microRNA 205): acts upstream of or within, IDA PMID:20103531
- Grhl2 (grainyhead like transcription factor 2): involved in, IMP PMID:22696678; ISS; IEA; ISO
- Jmjd1c (jumonji domain containing 1C): acts upstream of or within, IMP PMID:24006281
- Rilpl1 (Rab interacting lysosomal protein-like 1): involved in, IMP PMID:23264467
- Dact2 (dishevelled-binding antagonist of beta-catenin 2): involved in, IMP PMID:20685821
- Rilpl2 (Rab interacting lysosomal protein-like 2): involved in, IMP PMID:23264467
- Cldn3 (claudin 3): involved in, IDA PMID:22696678
- Rnase10 (ribonuclease, RNase A family, 10 (non-active)): acts upstream of or within, IGI with Ar (occurs in epididymis) PMID:21084446
- Rac1 (Rac family small GTPase 1): acts upstream of or within, IMP (results in morphogenesis of cochlear inner hair cell) PMID:20016102
- Map3k1 (mitogen-activated protein kinase kinase kinase 1): acts upstream of or within, IMP (occurs in upper eyelid; results in morphogenesis of epithelial cell) PMID:23201579
- Vsig1 (V-set and immunoglobulin domain containing 1): acts upstream of or within, IMP PMID:21991385 | involved in, IEA
- Spint2 (serine protease inhibitor, Kunitz type 2): involved in, IBA
- Scrib (scribbled planar cell polarity): involved in, TAS (part of camera-type eye morphogenesis; results in morphogenesis of columnar/cuboidal epithelial cell) PMID:26114487
- Epb41l5 (erythrocyte membrane protein band 4.1 like 5): acts upstream of or within, IMP PMID:18794329
- Adam7 (a disintegrin and metallopeptidase domain 7): involved in, IMP PMID:26246218
- Cgn (cingulin): acts upstream of or within, IMP PMID:24385485
- Ar (androgen receptor): acts upstream of or within, IGI with Rnase10 (occurs in epididymis) PMID:21084446
- Hrh2 (histamine receptor H2): acts upstream of or within, IMP (results in morphogenesis of parietal cell) PMID:10862789
- Palld (palladin, cytoskeletal associated protein): acts upstream of or within, IMP (results in morphogenesis of keratinocyte) PMID:24012369
- Sipa1l3 (signal-induced proliferation-associated 1 like 3): involved in, IMP PMID:26231217; IBA; IEA; ISO

Further genes annotated to more specific terms (23):
- Cdh5 (cadherin 5)
- Hoxa13 (homeobox A13)
- Pard3 (par-3 family cell polarity regulator)
- Ift88 (intraflagellar transport 88)
- Frmd6 (FERM domain containing 6)
- Id1 (inhibitor of DNA binding 1, HLH protein)
- Arhgef26 (Rho guanine nucleotide exchange factor 26)
- Heg1 (heart development protein with EGF-like domains 1)
- Ccdc88c (coiled-coil domain containing 88C)
- Plod3 (procollagen-lysine, 2-oxoglutarate 5-dioxygenase 3)
- St14 (suppression of tumorigenicity 14 (colon carcinoma))
- Rock1 (Rho-associated coiled-coil containing protein kinase 1)
- Clic4 (chloride intracellular channel 4)
- Pecam1 (platelet/endothelial cell adhesion molecule 1)
- Notch4 (notch 4)
- Col18a1 (collagen, type XVIII, alpha 1)
- Tnmd (tenomodulin)
- Luzp1 (leucine zipper protein 1)
- Stc1 (stanniocalcin 1)
- Cnmd (chondromodulin)
- Amotl2 (angiomotin-like 2)
- Met (met proto-oncogene, receptor tyrosine kinase)
- Magi1 (membrane associated guanylate kinase, WW and PDZ domain containing 1)

Identifier: GO:0003382
Parent terms: is a cell morphogenesis; part of epithelial cell development
Child terms with annotated genes: endothelial cell morphogenesis (17); apical constriction (6); epithelial cell morphogenesis involved in placental branching (3)
